Gene list: monocarboxylic acid metabolic process (GO:0032787)
Species: Drosophila melanogaster
Database: FlyEnrichr library GO Biological Process 2018
Set type: genes annotated to a Gene Ontology biological process

Genes (28):
- Acat1 (Acetyl-CoA acetyltransferase 1)
- Men-b (Malic enzyme b)
- CG2964 (uncharacterized protein)
- mino (minotaur)
- Mpc1 (Mitochondrial pyruvate carrier)
- Aldh (Aldehyde dehydrogenase)
- Pdk (Pyruvate dehydrogenase kinase)
- PyK (Pyruvate kinase)
- Menl-2 (Malic enzyme like-2)
- CG5265 (uncharacterized protein)
- Gnpat (Glyceronephosphate O-acyltransferase)
- CG7848 (uncharacterized protein)
- CG14130 (uncharacterized protein)
- PCB (Pyruvate carboxylase)
- whd (withered)
- CG16935 (uncharacterized protein)
- CG31075 (uncharacterized protein)
- CG7069 (uncharacterized protein)
- Pdp (Pyruvate dehydrogenase phosphatase)
- scu (scully)
- hll (heimdall)
- Fa2h (Fatty acid 2-hydroxylase)
- bgm (bubblegum)
- Men (Malic enzyme)
- Menl-1 (Malic enzyme like-1)
- CG33090 (uncharacterized protein)
- Gip (GIP-like)
- CG8132 (uncharacterized protein)
